Organism: Canis lupus familiaris
Source: Gene Ontology annotations
Aspect: biological process
Evidence codes: IEA electronic annotation

Genes annotated directly (3):
- SLC29A2 (solute carrier family 29 member 2): involved in, IEA
- SLC29A3 (solute carrier family 29 member 3): involved in, IEA
- SLC29A1 (solute carrier family 29 member 1): involved in, IEA

Further genes annotated to more specific terms (3):
A0A8I3MH62 A0A8I3MH80 SLC28A3

GO term: nucleobase transport
The directed movement of a nucleobase, any nitrogenous base that is a constituent of a nucleoside, nucleotide, or nucleic acid, into, out of or within a cell, or between cells, by means of some agent such as a transporter or pore.
Identifier: GO:0015851
Synonyms: nucleobase transmembrane transport
Parent terms: is a nitrogen compound transport
Child terms with annotated genes: purine nucleobase transport (6); pyrimidine nucleobase transport (6)
